# increased protein level during meiotic anaphase II

Organism: Schizosaccharomyces pombe
Source: PomBase single-locus phenotype annotations

A cell phenotype in which the amount of protein measured in a cell during anaphase of the second meiotic nuclear division is higher than normal. Total protein or a specific protein may be affected.

Genes whose perturbation gives this phenotype (3):
- srw1 (substrate-specific mitotic G1 APC coactivator Srw1/Ste9): srw1+ (wild_type, Knockdown, Western blot assay) PMID:21389117
- fzr2 (meiotic fizzy-related APC coactivator Fzr2): fzr2delta (deletion, Western blot assay) PMID:21389117
- fzr3 (meiotic fizzy-related APC coactivator Fzr3): fzr3delta (deletion, Western blot assay) PMID:21389117

Identifier: FYPO:0005416
Synonyms: increased protein level during second meiotic anaphase
Parent terms: is a increased protein level during meiosis II
